# foam cell differentiation

Organism: Rattus norvegicus
Source: Gene Ontology annotations
Aspect: biological process
Evidence codes: IEA electronic annotation; ISO sequence orthology

The process in which a relatively unspecialized cell acquires the specialized features of a foam cell. A foam cell is a type of cell containing lipids in small vacuoles and typically seen in atherosclerotic lesions, as well as other conditions.

Genes annotated directly (4):
- Apob (apolipoprotein B): involved in, ISO
- Apobr (apolipoprotein B receptor): involved in, ISO
- Card6 (caspase recruitment domain family, member 6): acts upstream of or within, ISO
- Samd1 (sterile alpha motif domain containing 1): involved in, IEA; ISO

Further genes annotated to more specific terms (3):
Selenok Soat1 Wnt5a

Identifier: GO:0090077
Parent terms: is a cell differentiation
Child terms with annotated genes: macrophage derived foam cell differentiation (3)
